Organism: Homo sapiens
Source: Harmonizome dataset DGIdb Drug Targets 2026
Set type: drug
Association: protein-drug associations by data aggregation and curation
Measurement: association by data aggregation

Genes (41):
- ETFDH (electron transfer flavoprotein dehydrogenase)
- PURA (purine rich element binding protein A)
- ZNF565 (zinc finger protein 565)
- STRBP (spermatid perinuclear RNA binding protein)
- SENP3 (SUMO specific peptidase 3)
- ARHGEF28 (Rho guanine nucleotide exchange factor 28)
- CORO7 (coronin 7)
- ZDHHC7 (zDHHC palmitoyltransferase 7)
- PDIA2 (protein disulfide isomerase family A member 2)
- FARP2 (FERM, ARH/RhoGEF and pleckstrin domain protein 2)
- PIGM (phosphatidylinositol glycan anchor biosynthesis class M)
- OPCML (opioid binding protein/cell adhesion molecule like)
- ARHGAP12 (Rho GTPase activating protein 12)
- PYROXD2 (pyridine nucleotide-disulphide oxidoreductase domain 2)
- ZNF211 (zinc finger protein 211)
- PEBP4 (phosphatidylethanolamine binding protein 4)
- CDH23 (cadherin related 23)
- ELP5 (elongator acetyltransferase complex subunit 5)
- CHURC1 (churchill domain containing 1)
- SYT1 (synaptotagmin 1)
- RRP7A (ribosomal RNA processing 7 homolog A)
- ZNF134 (zinc finger protein 134)
- ESYT2 (extended synaptotagmin 2)
- CMTM8 (CKLF like MARVEL transmembrane domain containing 8)
- FXR2 (FMR1 autosomal homolog 2)
- SPSB2 (splA/ryanodine receptor domain and SOCS box containing 2)
- ALDH1L1 (aldehyde dehydrogenase 1 family member L1)
- TRIB3 (tribbles pseudokinase 3)
- GGH (gamma-glutamyl hydrolase)
- NFIB (nuclear factor I B)
- ARSA (arylsulfatase A)
- TH (tyrosine hydroxylase)
- SLC6A3 (solute carrier family 6 member 3)
- SLC6A2 (solute carrier family 6 member 2)
- GRIN2B (glutamate ionotropic receptor NMDA type subunit 2B)
- BDNF (brain derived neurotrophic factor)
- DRD3 (dopamine receptor D3)
- SLC6A4 (solute carrier family 6 member 4)
- DRD1 (dopamine receptor D1)
- HTT (huntingtin)
- ABCB1 (ATP binding cassette subfamily B member 1)

Set: METHYLPHENIDATE
A racemate comprising equimolar amounts of the two threo isomers of methyl phenyl(piperidin-2-yl)acetate. A central stimulant and indirect-acting sympathomimetic, is used (generally as the hydrochloride salt) in the treatment of hyperactivity disorders in children and for the treatment of narcolepsy. (Chemical Entities of Biological Interest Ontology, CHEBI_6887)
Link: https://dgidb.org/results?searchType=drug&searchTerms=METHYLPHENIDATE
